Organism: Drosophila melanogaster
Source: FlyEnrichr library GO Biological Process 2018
Set type: genes annotated to a Gene Ontology biological process

Genes (16):
Ac78C, ACC, Desat1, Dop1R1, DopEcR, FASN1, for, Galphas, Glys, Gr5a, HHEX, ktub, Mondo, Pfk, PyK, sgll

Set: response to disaccharide (GO:0034285)
